regulation of dorsal/ventral axon guidance
Drosophila melanogaster, Gene Ontology annotations

Any process that modulates the frequency, rate or extent of dorsal/ventral axon guidance.

Identifier: GO:1905815
Synonyms: regulation of dorsal-ventral axon guidance; regulation of dorsal/ventral axon pathfinding; regulation of dorsoventral axon guidance
Parent terms: is a regulation of axon guidance
Regulates: regulates dorsal/ventral axon guidance
Aspect: biological process
Evidence codes: IMP mutant phenotype

Genes annotated directly (1):
- Shc (SHC-adaptor protein): involved in, IMP PMID:10882065
